Organism: Nakaseomyces glabratus CBS 138
Source: Candida Genome Database phenotype annotations

Genes whose perturbation gives this phenotype (1):
- CHS3B (CHS3B): null, haploid, classical genetics PMID:21453325

Phenotype: resistance to chemicals: decreased (FK506)
Parent terms: is a resistance to chemicals: decreased
